Organism: Homo sapiens
Source: Harmonizome dataset COMPARTMENTS Text-mining Protein Localization Evidence Scores
Set type: cellular component
Association: protein-cellular component associations from automated text-mining of biomedical literature
Measurement: association by text-mining

Genes (92):
IMMT, MICOS10, CDS1, CHCHD6, POMC, MRPL47, OPA1, PARL, DNAJC11, APOOL, SLC7A14, HSD3B1, TMEM127, APOO, SOD2, PSG3, BIK, ATG4D, ONECUT3, KIR2DS4, LCMT2, CRLS1, PHB2, PGS1, MDH2,
MFN1, MDH1, MCCC1, CHCHD3, SORD, THEM4, PYM1, TOP1MT, BAX, OMA1, GPX5, GPX4, BDH2, CAT, SAMM50, GPX1, MFN2, CASP3, AIRE, CS, MTCH2, TMEM70, ATG4C, FIS1, LETM1,
RHBDL1, UCHL3, RNF112, CORT, CRAT, COX4I1, AOC2, ATP5PO, LDHAL6B, GOT1, BCL2L11, ACP3, VGF, PHB1, PPARG, BDH1, DNM1L, SMC5, KCNAB2, GOT2, TPO, PINK1, LDHAL6A, AIFM1, HRH2,
ALPG, NGB, ALPL, ALPP, TMEM11, UCP1, LDHC, MPV17, DNAH8, EPHX2, ENTPD5, CA6, AOC3, UCP2, GNRH1, RDH11, UBC

Gene set: mitochondrial crista
Any of the inward folds of the mitochondrial inner membrane. Their number, extent, and shape differ in mitochondria from different tissues and organisms. They appear to be devices for increasing the surface area of the mitochondrial inner membrane, where the enzymes of electron transport and oxidative phosphorylation are found. Their shape can vary with the respiratory state of the mitochondria. (Gene Ontology, GO_0030061)
